Organism: Homo sapiens
Source: Harmonizome dataset GO Biological Process Annotations 2023
Set type: biological process
Association: gene-biological process associations from curated gene annotations
Measurement: association by literature curation

Genes (2):
- WNT3A (Wnt family member 3A)
- WNT8A (Wnt family member 8A)

Gene list: canonical Wnt signaling pathway involved in cardiac muscle cell fate commitment
The series of molecular signals initiated by binding of a Wnt protein to a frizzled family receptor on the surface of the target cell, followed by propagation of the signal via beta-catenin, and ending with a change in transcription of target genes. In this pathway, the activated receptor signals via downstream effectors that result in the inhibition of beta-catenin phosphorylation, thereby preventing degradation of beta-catenin and contributing to cardiac muscle cell fate commitment. Stabilized beta-catenin can then accumulate and travel to the nucleus to trigger changes in transcription of target genes. (Gene Ontology, GO_0061317)
Link: http://amigo.geneontology.org/amigo/term/GO_0061317
